Organism: Homo sapiens
Source: Harmonizome dataset BioGPS Human Cell Type and Tissue Gene Expression Profiles
Set type: cell type or tissue
Association: gene-cell type or tissue associations by differential expression of gene across cell types and tissues
Measurement: gene expression by microarray

High expression (1376):
SERPINB9 FANCE FANCA RPAIN CHCHD5 AICDA HMCES WDR43 MRPL48 EVC2 KCNC3 RFC3 TK1 CD38 POLR1E IQCB1 ZNF804A CTPS1 BFSP2 POLQ BACH2 SUSD3 MTHFD1L E2F5 OAS2
NAA38 TAF12 GCSAM BRIX1 RRS1 PRDM15 RNASEH2A PFAS COA7 TIPIN RBM6 EMG1 NEIL1 UBR5 ZNF232 ALDH5A1 SLC25A32 SS18 PRDM10 PLCG2 MRPL27 NPVF SAAL1 CCDC69 FAM107B
MCUB ISG15 HS2ST1 NAT10 DNAJC10 IMP4 RPS18 IRAG2 DPY19L1P1 CMSS1 MRPS25 MRPL58 NOL9 ABHD3 SHMT2 MAK16 BAZ1B EIF4B TCL1B MRPS26 MAP3K7 INTS10 ACADM HAUS4 BMP7
CHAMP1 RBM28 COA1 RPL14 IGHV5-78 PEX5 UTP4 EDEM1 ADSL SRRD TRMT10C CENPV LOC100131532 TMEM131L CXCL10 TIMM9 PARP1 RPL41 LSM10 TMEM106C RFC1 MRPS33 PSMA5 RPS17 FAAP24
NOP56 WDR77 EIF2S2 ATP23 TCF3 TRIAP1 C1QBP IMMT POLR3K RFC4 UTP6 TTC4 SUGCT MRPS14 DNAAF5 MYC NIFK NOP2 DDX56 RPL4 ISG20 POU2AF1 NSMCE1 MRPL47 NLRP11
TIMELESS CDCA5 RSL24D1 THG1L TIMM10 STX17 TRIP13 OGG1 ZNF544 CUTC UBE2J1 SRD5A1 FCRLA ABCB4 HLA-DOB FOXM1 RHBDL1 CXCR5 RSAD2 BCAS4 KIR2DS1 SLC35E3 STAP1 NOPCHAP1 BRCA1
TLX3 TCL1A OSBPL3 PVRIG OAS1 GINS2 AIM2 RUBCNL GEMIN6 QRSL1 RBBP8 ZNF107 FANCI MAPKAPK5-AS1 IRS4 PDCD11 EIF2AK3 RAD51AP1 RDM1 CKS1B RANBP1 KDM8 TMEM186 LSM6 AFG3L2
SNRPB2 BMP15 MRPL11 ROMO1 AATF CYP27B1 HNRNPF IPO5 NCBP1 RPL15 RPS6 TYW1 MCM6 EIF3I GGA2 PGM2 FBXO46 POLD2 DLEU1 PAWR POLR3G SLC25A46 NUP205 CCDC51 NUDT15
MRPL37 HCP5 SART1 BCS1L IL4R SUPT16H PSMA4 EXOSC7 CCT8 RPAP3 TAF4B SP140 TCEA1 NDC1 RPS4Y1 SCMH1 PRAMEF11 SSRP1 PTPN22 SF3B6 TRIM26 TMEM243 UTP20 MCTS1 ATIC
YARS1 COQ5 OGFOD1 IMPDH2 AIFM1 GNL3 SARS1 INTS12 ANKRD36 UBE2L6 SLC49A3 UBE2C DVL2 PLEKHG6 SRSF9 STIL DLEU2 CNOT9 EXOSC10 NDUFA12 NXT1 SMC4 UBR7 UBQLN1 PPP2R2A
NARS2 RTCA PMS2P5 DKC1 SNRPA1 SEL1L3 MRPL16 TERF2 UBE2V2 SND1 PNPT1 ACY3 HNRNPA2B1 LSM7 DCK CD22 DSCC1 ERH HMGN1 SLC15A4 GART RPA3 POLE3 EIF2B3 MRPS22
PMPCB ATF4 ZBED4 U2AF2 KCNE1 C6orf47 DGUOK MRPS27 PSMB8 AURKB MRM2 ORAI2 RMDN1 RASGRP3 AEN ALKBH2 LEO1 GNG7 CDC20 VPREB3 CDC45 NUDT8 MYBL1 IFIT3 MRPL4
MRPL35 NCAPD2 OTUD3 MCCC2 HMGN5 FCRL2 MRPL10 KNTC1 ANKRD13C-DT CD79B CDC123 DPAGT1 RABGAP1L ME2 HNRNPC PNKD TBCA IFI44L POLDIP2 TOPBP1 MECR GINS4 PRKY EEF1E1 CCT4
MCCC1 RNF19B AHSA1 TRMT11 CCNB2 ID3 AUNIP OSBPL10 CENPH TOE1 RMI1 TRANK1 RPS3A LARP7 PPAT HRK RPIA PTPN9 ARPC5L RBFA LSM14A NUP93 PSMB2 METAP1 TBC1D1
ITGB3BP SNRPD2 EIF3H RUVBL1 SMARCD1 UBE3A TMEM177 FTSJ3 RPLP2 TUFM RPL26 FASTKD3 GTF2E2 MUTYH GPR45 NAP1L1 DDX54 PCDHA9 RWDD2B POLE4 WDR12 RPSA SNRPE ACTMAP ZNF592
MRPL45 DDB2 RRP1B PRKDC AK2 NDUFAF4 AUP1 NOLC1 MSH6 MRE11 CD79A PDHA1 APEX1 ZHX2 BUB3 CKS2 NOA1 LYRM4 CCDC40 PSMB9 IRF8 RPL26L1 DIMT1 H2AZ1 URI1
BLM EIF2B1 MRPS5 MYBL2 SMARCB1 RCSD1 CCN6 CCRL2 PRKAR2B ERAL1 STIM2 SRM BST2 ARL14EP CD37 RGS16 TRMT61B PPP2R5C FAM111A TNFSF11 BLMH STOML2 OASL SMARCC1 IFIH1
AIMP2 SLC25A6 MRPS23 NBN HPS1 ACBD6 PARN GTPBP4 PIM2 EIF1AY SNRPA ORC5 EIF2A TCP1 PAICS PHB2 FBXO22 RPS14P3 DCTPP1 GDI2 MAD2L1 EZH2 STT3B DCAF12 SINHCAF
CNIH1 LAS1L CD180 NUP88 VDAC2 THUMPD2 IVL FASTKD4 BZW2 RABEPK POLA2 MND1 NCAPD3 HROB TPX2 CENPM FAM86C1P PPRC1 ELAC2 OSBPL9 KLK3 KIAA0040 BLK PBK CD19
PNOC CDCA3 CD27 RGS13 MME CENPE PRMT3 STXBP6 CD70 KRT38 NUP42 NUDT1 NT5DC2 CKAP5 TMEM69 CDCA7L BCL7A PRIM1 CDCA8 ATG10 DGKD COMMD8 SNRNP40 UBE2T POLR1D
GARS1 SETD1A KIAA0586 MARS1 GPN3 SMARCA4 DDX41 PTPRCAP SUMO1 LAMTOR5 PTPN7 TEX10 RAD50 TRMT5 NDC80 SAMM50 GOT2 HDHD5 ESPL1 RFC2 MRPL15 COQ3 SET SETD2 MRPL3
OCLN NOB1 INTS7 PSPH MED20 EIF2B5 PSMA3 FXN ZNF646 DFFA PAX5 PPA1 HCFC1 PCLAF MKI67 MTHFD2 MED28 NPM1 GGCT NANS HSD17B8 DEPTOR YRDC SNRPD1 GLOD4
GINS1 DUSP11 JMJD4 DDIT3 HIRIP3 SNHG3 NME1 SLC25A5 ZNF85 ZC3H8 ZMYM3 PRPSAP2 ERCC6L NIF3L1 BTF3 KSR1 WDR3 BARD1 TASOR UTP25 POLR3E RAN MED6 WNT1 NDUFA7
PPP1CC GTF3C2 FABP5 NDUFA9 APEX2 SH2B2 TPCN1 HNF4G TOP3A WDCP CDK5RAP1 EIF2S3 MYO1E GJC1 CREG1 HDDC2 H2AX CLINT1 POT1 SLC17A9 TMEM39B MC4R SSBP2 RCC1 MRGBP
AFF2 SNRNP25 HAX1 ZCCHC10 IARS1 PSME3 EFNA2 LAP3 CYP2R1 CS ST3GAL6 CCT3 TWNK METAP2 EIF3B PRMT5 ATP5MG ZCCHC8 MLNR TGM5 BTK GON7 PUM3 EMC9 IL3
PSMA2 SERBP1 NIPA2 HELLS CDK1 TRAP1 TRBC2 RPA1 CCNB1IP1 CDKL5 ASPM EEF2KMT RCL1 CPSF3 SAE1 SGPP1 SS18L2 PMAIP1 NEMP1 ASB13 DBF4 MYBBP1A SFPQ BYSL HMMR
IL21R DLGAP5 MS4A1 KIF4A DDX10 GALNT14 LINC00339 TRIB3 RTP4 NMU MNS1 FABP6 PALD1 PRL DTYMK SMC2 CCNB1 RNASE3 DAZAP1 RECQL4 COPS6 CHTF18 NFYC ECSIT NUCLEOLIN
DPH2 PLEKHF2 CCT7 CPSF4 AXIN1 MATN4 RPS12 RPL36A KIAA1549L GRSF1 LSG1 RBMX CLNS1A WDR5B CDK13 H3C7 SCO1 TIMM44 DNMT1 GUCA2B CENPF NDST4 MRPL22 AGA REL
DHFR CDH20 DERA OR11A1 RPP40 FOXC2 SNRPF NUDT5 CUL1 AIP NOP16 TXNL4A ADAM17 SETMAR CCNA2 KPNA3 ST14 PRKAB2 RXFP3 RBBP4 HSPA9 GATAD2A NDUFA11 GJA8 UTP3
ARG2 ILF2 XPOT PSME1 GTF3C5 NSMCE4A TCL6 BORA PMS2P1 STK24 PREX2 NCAPG CD5 FKBP11 KIF20A CKAP2 MRPL40 TFIP11 SKP2 ZNF41 MRPS28 TASOR2 BRD7 CRYBA4 RRP7A
RXYLT1 GLRA2 DDX11 CRIP1 KIF11 TAF1B SSBP1 FGF5 RPL11 SOX1 LRRK1 NUDT18 TUBA8 TIMM21 CDKN2B BLNK NECTIN1 IFNA21 GSC2 RIPK2 TAF9 VSX1 USP29 NT5C TTLL4
PRPF19 YWHAH-AS1 MC3R PNN SLC39A9 MTIF2 GRIP1 DBI MDC1 PLCL2 RPL23A GMPS CBX3 IFI44 NAA10 GRIK3 FSHB TUT4 TFDP1 RPL35 VWA7 SEC61G NEK9 KBTBD4 PYCR1
ZCCHC7 GCN1 CHRNA5 DMAC2 SF3B3 ACAT2 ALG3 FRMD1 MRPS16 ZNF250 KIFC1 VWA8 INSL5 LONP1 MRPS10 SLC35F2 HS3ST3B1 AKAP10 RCCD1 SMG7 GTPBP2 RAD1 TAS2R8 AMFR UCHL3
HNRNPA3 BUB1 DRICH1 LBX1 VNN2 SMS CA14 GTF3C3 CCNC BANF1 RPS19 TSLIG1 CACNA1C RANGRF EIF3M PPP1R16B XPO1 FBXO5 CFHR5 PDHB CSTF2 LINC01565 IFNA5 ST8SIA2 CDKN2C
CHRNB4 HCG4B FKRP RPS28 RP9 NSA2 FGF8 NUP107 POLM SPIB RHOH GCKR LUC7L2 KRT33A IFIT1 SUPV3L1 BIRC5 CEP55 SLC43A1 ASF1B RPL39L NCF1C LHB CHM HOXA7
RPL10A BIRC3 FEN1 SWAP70 MAD2L1BP IFNA2 PPM1G PPIE GNPAT TIMM10B CHRNA9 FGF16 UBE2D2 TTTY2 PA2G4 MRPL12 HNRNPAB FASTKD2 TFDP2 NHERF4 IQCH BANK1 SPC25 APPL1 EIF2AK1
NSUN5P2 SUZ12 FTSJ1 TRIM17 MRPL18 GABPB1 DAP3 TGDS LY86 SLIRP FANCG RPS6KA1 DLD TARS1 LMX1B ZNHIT3 FOXB1 SERHL2 SSB HOXA3 DESI2 PRY DEPDC5 CCDC134 URM1
POLR3C IFIT2 RBM12 CAND1 TAS2R3 RPLP0 MTFR2 QTRT2 RAD51D OR12D2 NT5C2 TGFBR1 ELAVL1 MRPS2 PPY2P TCERG1 DDX39A PNP CSNK2B IFT57 TLR8 AP1AR DNMT3L PTPN14 ADRB3
LSM3 FANCL TCOF1 TARS2 WEE1 FAM215A SNTG2 DNAJC2 PTDSS1 SEM1 EIF3F TROAP ZNF3 MCM3 TNNI3K MRTO4 CAB39L METTL17 TXLNG TIMM17A EIF2S1 CHD1L YEATS2 MELK MILR1
CYP2D6 CAMLG MBD1 ANP32A RBX1 GSPT1 MTNR1A EIF4E2 GRIN2B PTTG1 AGPAT5 IL20RA CAPN10 COX7C GTF3A LRPPRC CDCA7 ARHGEF38 SLC1A4 HSD17B10 OR2J2 TTF2 ATF5 IL22 RAD54L2
ENTPD2 ARMC6 LOC100130741 ZBTB7C NRTN ZC3H15 DNMT3A THAP4 NUF2 OR10H2 ANKRD13A SOX14 CAMP EIF4A3 NSUN7 DCUN1D1 RDH5 CPSF6 PCK2 PFDN2 NUFIP1 CHMP7 CDX4 RSL1D1 RBBP7
TMLHE LARGE1 USP39 ZNF695 NT5M COPS4 RLN2 THOC7 CSE1L B3GALT1 CCDC87 PTENP1 FANCC RASAL1 METTL4 FGF20 MAGEC3 IGF2-AS GRK1 SLC35A4 HOXB13 KIR3DS1 PCNA RAB40AL RPP38
XRCC5 TOP6BL ZFP69B TTI2 RPS23 TUBBP5 CBARP WDR41 NSUN5P1 ALDH18A1 UCP1 ASCL2 PPM1K MRPL42 SEC14L3 CENPN RAD21 REEP4 MMP8 GFRA4 SLC5A4 OR2J3 PIN1P1 DKK4 MANF
EXOSC8 FLJ20712 STS SLC16A1 DNASE1L2 FDFT1 CHAF1A RAD54L NSD1 MIF ALG8 ORC6 VRK1 CADM4 H2BC17 SEC14L1 UNC5C ZNF682 UIMC1 GAR1 LOC100506469 WSCD2 FAF1 DHODH BMP8B
UBE2A H4C5 EWSR1 TMEM126B DNAAF8 MRPL23 FMO3 IGF2BP3 SMARCAL1 TP53 ZMYM1 RTN4IP1 H3C1 SLC30A4 PI15 ATM NIT2 LPXN DCAF4 UVRAG PGAP2 SNAPC4 CDKN3 GTSE1 PMM2
DRD3 SHCBP1 LDAH DNAJC15 GUCY2F ZNF706 PTPN18 PPP1R2C HOXB8 UBAP2L CDC25A PEX5L INTS14 AAGAB UBE2N SH2D1A PLAC8 RELB UHRF1 KIF15 CR2 MCM10 GTSF1 BUB1B CACNA1F
POLE2 HSPA4 ZNF33B SCGB1D1 EXOSC5 ABCC9 LHX5 TRAF2 PARK7 RAD17 MTMR12 TSR1 POLR2F ADAR QSER1 IFNA16 TAS2R7 RPL19 EBNA1BP2 FGD6 JCHAIN PTRH2 PUS3 OR3A2 WDR4
ANAPC15 KRT32 MXD1 NOL7 TNFRSF10D OLAH GRIA4 ZBTB48 RPS2P45 PNLIPRP1 TPD52 FSHR GUCY1B2 BCL6 RFX5 DYRK4 UCHL5 DDX28 GMPPB LOC220077 DEK TTLL12 PLEKHH3 GDAP1 MPIG6B
GRID2 MCHR1 CDCA4 ZFC3H1 PTPRS CD2AP TRPC2 PRDM16 TBX10 CERNA1 SPRED2 CPSF7 COPS3 MAPRE1 FDPS COQ7 P2RX3 SLC30A10 UCP2 GPR75 ODC1 SEMA7A DDT SLC7A6 MTMR8
GPR31 PTCH2 IKZF2 CRHR1 UPB1 UFC1 UMPS POU3F3 EAF2 OSBPL7 PABPC4 ANP32E GUCA1B ALLC LINC01558 LOC441601 NDUFV2 ALX3 HOXB9 OTUD7B TAS2R14 PVT1 SGCA COLEC10 IFNW1
GDNF HAT1 OXA1L HERC2P3 THRAP3 RPL17 CDK4 NDUFS4 P2RX5 ATF7 FLJ13224 PDCD5 TREH LIG1 KRTAP2-4 MSH2 DARS2 KCNK13 FSCN2 TRPV1 DONSON SEPHS1 ABCB6 PIGP ABCB8
PLA2G2E RAVER2 KLF8 SSTR1 KHDC1L BRMS1 MPST EIF2AK2 TFF2 TAF7 KISS1 POLR2G FNTA IL36R PCYOX1L CRHR2 RPS21 LTA4H FCGR1A IGLV6-57 AJAP1 WRNIP1 SSX5 SLC9A3 CCNG1
PAX8 ABCE1 TOMM22 KCNH1 TRAV8-3 COX17 ZNF141 TLX1 POLR2H PCDHA3 TMEM165 SHOX HCRTR2 GLO1 CCDC81 MMACHC NDUFS7 OMP GCHFR BAAT SRSF2 INSL4 SLCO5A1 PMS1 STAG3L4
FCGR2B RHOBTB2 ZNF549 CDKL2 HSPE1 SHANK1 NDUFS6 HSPD1 SLC25A15 WARS1 OR2C1 XPNPEP1 TLR10 MACROD1 DHX15 CRYBA2 KCNK15 ATP6V1B1 NAT1 BMP8A RAD51C H4C6 PTCD3 TSEN2 IFT25
C5AR2 ACYP1 FAM114A2 DNPH1 RPA4 MZT2A SLC17A4 CSN3 RNF187 P2RX2 ZNF208 PRKD3 GINS3 WNT3 MCM7 FBL CPN1 NUP54 ARL15 ADPRH SIT1 TEC CACNG1 CAAP1 MBD3
LMNB1

Low expression (242):
BRD3, MGST3, INPP5A, HK1, EOMES, HEXB, CDK2AP1, DUSP23, DEXI, GLMP, COA3, RNF11, VIM, ZBTB38, SDCBP, ZBTB4, GYG1, CDKN1B, AOPEP, DDX3X, NDFIP1, STAT3, SLC38A2, MLKL, ALDH9A1,
SPC24, UBL4A, LAPTM4A, AP1M1, ALDH2, SELENOW, OAT, GPX4, IRF2BP2, CD46, ITM2B, GPX1, PSAP, HSPA1A, GALNT11, SERINC1, TIPE2, ZMYND11, ADD1, OR1J1, CD99, DUSP1, SLC66A2, GLG1, CFL1P1,
ARL6IP5, RIPOR1, NUDT16L1, MAVS, FTH1, ANXA5, LGALS1, PGGHG, GNG10, NBR1, BHLHE40, FOLR1, VPS26B, RTL8C, MIMS2, HMGN3, FAM89A, IRF2BPL, BAD, NMRAL1, CHMP2A, SERINC3, BOD1L1, IFITM3, CST3,
RHOB, RAB5A, RRAGA, CHFR, SH3GLB2, NDRG1, TPT1, AKR1B1, ATP6V0C, FOXO3, SHISA5, SPTBN1, CYB5R1, DENND5A, C6orf89, PRXL2B, RNF130, WSB2, CAPN2, SCYL1, ZFAND5, NAT14, GNPDA1, CCND2, ID2,
AHNAK, SLC44A2, FTL, VPS18, SPSB3, PTTG1IP, RDX, CHMP3, PAM, ACTN1, RHBDD2, BTBD6, FTH1P5, CDYL, SPG11, FAM131A, PKN3, TPM1, MED19, PIP4P1, SSBP4, NRIP1, FEM1B, CTSB, UCK1,
WDR45B, YIPF6, ATP6V0A1, SARAF, NUCB1, TMEM8B, L3MBTL3, MAGEH1, LAMP1, DMBT1, WDR83OS, CCNDBP1, SLC39A13, CTNNA1, EFCAB14, RTN4, RTL6, PTPRE, PNMA1, GOLGA8A, CYB5R3, CKAP4, ZFAT, NAV1, ISCU,
FHIP1B, ANXA6, VAMP3, TBC1D20, CCDC50, GSN, THRSP, CBX7, CD59, HSPB1, JKAMP, GNPTG, RAB2B, ZBED3, NSMF, IL6ST, SLC22A15, CMTM7, MAGED2, SMIM3, TTYH3, CTBP2, SPATS2L, UBAC2, PIM3,
FMNL2, RGMA, HM13, MPEG1, ZFYVE27, PAXX, RXRA, WFIKKN1, C1QTNF5, SNRPN, CEBPD, DBNL, MAGED1, LINC00479, GET4, PLPP5, LMO2, C12orf57, MIGA2, C6orf136, SLC35B2, VSIR, GDI1, ESYT2, GRAMD1A,
ZMYND15, JUND, CXCL16, COG1, ATP2B4, RAB34, CD63, CERS6, HELT, FLYWCH1, GNE, DNAJC30, ZFYVE1, SLC31A2, ITGAV, FAM219B, CD9, ZCCHC17, VPS13B, PJA2, IFITM2, DSTN, UBE3B, GLUL, ALKBH7,
SQSTM1, SEMA4B, NUDT14, S100A6, CABP7, EMC7, TIMP1, DGAT2, ARL16, MGST1, CACUL1, PREX1, ZNF542P, CYB561A3, FOCAD, MFSD12, MORF4L1

Gene list: Lymphoma_burkitts(Daudi)
